Hypothalamus (part 4 of 4)
Homo sapiens, Enrichr library Jensen TISSUES

Set type: genes or proteins expressed in a tissue or cell type
Resource: http://tissues.jensenlab.org/

Genes, continued:
PHF24 FA2H LDHA RBM27 FAM219B RRP12 NSD2 PDE4B LETM2 UGGT2 AMN TENM1 ADD2 OGA TWNK RAB6A KCTD21 GPR108 FRMD6 ABCD4 BMP6 ATXN7 PTPRC ABHD5 SUMF2
IFT57 CSAD MSANTD3 NRDC CNGB3 RPS6KA4 PTPN3 CENPN ARMCX1 NUCKS1 TPD52L1 KIF17 ZNF783 TEX2 ECSIT POLR3B TMEM14A SAA1 TAOK3 UBE3B PCDHB14 DGKD ARRDC4 LACTB UQCRFS1
KPNA6 SEM1 TNFRSF1B CEP78 LDLRAD3 ZBTB26 FRY TMEM106A HLA-E EDNRA MRPS10 CASZ1 ALDH9A1 RC3H1 ZNF511 ARL6 CBFA2T2 CFAP97 ERG TMEM132A TFPI AKR7A2 BMP4 PPHLN1 PCYT1B
AMPD3 COX7C LVRN GGA3 PPP6R3 TRIM45 AGO1 NOL10 BARD1 ZNF425 NFKB2 ZNF804B ZNF682 CNDP1 BRINP1 NDUFB4 RASSF4 TAB1 DUSP4 RHPN2 CGRRF1 TMEM25 ORC6 ZC3H6 MED21
FPR2 KCNT1 LAMA4 TXLNA SLITRK4 FMO4 DLL4 PHF13 RGL1 LCAT DDX60L CASP3 C2orf68 MCF2L2 RPL22 IFNAR2 UBE2I ZNF846 AMPH CDH13 IFRD1 PRR15L ELAPOR2 TMEM220 RSAD1
LSG1 MAPKAP1 MAST2 RUSF1 MMGT1 ATRIP MIF4GD C3orf49 XAB2 COLEC10 TGFBR1 PDXK WWC3 POU6F2 NEK6 MSANTD2 PPP1R13B TMUB2 GSTM5 SPCS3 POMP RNF25 COX6A1 TCAF1 PRPH
NHSL2 WDR44 ENOPH1 RASL12 ERMN RNF215 NEMP1 EMD DOP1B ANKRD12 WDR49 RAB33A RPA1 ATP6V1G2 CASD1 ILK ARTN ERICH1 CDKN2D CNTN2 IMMP2L IMPACT CHD9 CD320 SGCE
ZNF512B CDC14A ZNF687 ADCY3 TMEM138 BCL2L2 ZDHHC8 UBE4B SEPTIN11 C1D KAT6B DPF2 CFAP298 PNMA1 TTC1 ARHGAP19 UBE2F SCNM1 ADAMTS15 FLVCR2 ASTN2 RNF170 EMSY PRPF40A STEAP2
CCDC18 ARHGEF4 AKAP7 SUCNR1 FZD6 ATF7 TMEM254 EPHX2 MITD1 PRDM10 SLC25A28 ACTR3 SRPK1 AZGP1 TNFAIP2 REXO1 VBP1 TMEM231 KIF5A DBNDD2 ACTRT3 CD53 WDR4 ULK2 DUSP26
RPS6KB1 CCNDBP1 EVI5 ITGAL B4GALT2 RNF123 COASY CAP1 CD46 USP3 RNF125 CAPZA2 SCFD2 RFX4 SPNS1 COL4A2 ACSS1 SLC6A12 POLB UBN1 TLCD3B PIGA MCCC1 SMARCD2 ROM1
CDKN2B TUSC3 TIGD7 IRX2 PHF2 SEPHS2 ZC3HAV1 IFNA1 SOCS2 LIN28B INTS9 GTF2F2 SAV1 TYW2 H2AC12 ZNF12 ADCY2 FGF9 JAK2 CDC25B RWDD3 BCAN SMIM10 NFATC4 TMEM130
OPCML KLHL29 PDE11A DMTF1 SMARCAD1 PUDP NUF2 MDH1 EHD2 SYT6 CACNG7 SCN7A TMED10 GPR22 ANKRD13D GRK6 OVOL3 RAB2B SYNRG STXBP4 ITPKA SNW1 PTPN11 PIEZO2 TNNC1
YS003 COX7A2 EPHA3 MPC1 ATP2C2 GARIN5A SMPDL3A PEX14 SETX WASHC5 IRGQ MYO1G 61E3 SHFL PIGV SMARCA4 EXOSC3 CTDSP2 MRPS12 TBCE S100A9 CYTH4 MEX3D RPS12 SMIM43
NCOR2 TBC1D10A SYCE3 ZNF394 ZNF189 SYT2 PPP1CA IKBIP COX18 PLP1 ZCCHC12 OSBPL3 MZT2A TLN1 GTF2H3 CTNND1 PLXNA3 MKRN3 GASK1A L3MBTL3 HSPA12A GNG5B NRSN1 WDR7 TOMM6
RPL11 C2orf69 IQCK FAM133A ZCCHC10 GPRIN3 CD99L2 NCOA1 HDX CUX2 PMVK BICRAL CDK17 INTU MID2 ZSCAN18 YPEL1 ACTC1 KBTBD11 AMY2A GATAD2B ALDH4A1 CMYA5 RANBP17 STK11
SETDB1 TUBB GPR19 TGFA PDE1C FOCAD SPAG8 TMEM14EP TAPT1 CLIC1 TTC5 PIGU PLSCR1 PDZD11 ZNF264 SEPTIN5 GNA12 TRAF5 PPM1H TTI1 FBXO38 DOC2B GAS1 LMNB1 SYDE2
AEBP1 CASP2 ZYG11B AS3MT NIN TGFBR2 DDX24 MPPED1 PCID2 FCF1 PTTG1 PRICKLE1 TALDO1 TRIM35 FANCI SULF2 ZNF134 VSIG10 AHNAK DGKH COMMD9 BRIX1 TSPAN31 OPRK1 RHBDD1
JAM3 LAMTOR2 PIK3C3 RNF40 SRSF6 CCDC92 PAX6 PIAS3 GPATCH4 RBBP6 HSD17B14 LARP6 MED19 ATF6 C1orf54 ALG10 CAP2 SNHG28 C2CD5 BICC1 ZCCHC3 PCNA NFE2L3 OFD1 MON1A
CCDC175 CHST15 SLC2A13 CSNK1G1 TNFSF12 CPNE3 MORN3 U2AF2 MAPDA BECN1 CFAP157 DCP2 DCHS1 HPF1 ELFN2 PRRC2B COG5 SQSTM1 KDELR2 H3-3B TMEM18 NMNAT2 ABRAXAS2 GNAO1 KCNN2
PCDHB2 ESRRG MYCBP FAM120B PCDHB11 C14orf132 SPAG5 DNM2 MED23 ZNF662 WDR55 MARK4 PLCG2 ZFPM2 CIMIP2A SLITRK6 CYP4V2 MORF4L2 UNC5B FBXO25 MAML3 SLC9B1 CCDC83 PNPT1 CFAP20
STAT2 MAPRE3 PGM2L1 DERL1 IFT81 RPLP1 SACM1L UIMC1 SYT16 PDGFRB IARS2 PLCG1 TNKS C5orf15 H2AJ BMP5 RNMT RBBP8NL NME5 CTDSP1 DNAAF4 ZNF358 SLC44A5 ADCK2 RND3
IDH3B EEF1AKMT1 ACADSB SHISA4 SSR4 STIM2 FOXC1 TIMM23B SNRPE YPEL4 MVB12B GATD1 GTF2A2 PHKG1 DNAJB12 CTH ZSCAN16 COMMD2 SLC17A8 CCDC91 RPLP2 PPP3CA DDIT3 DAGLA TEKT1
PPIC ATP6AP1L ARMCX6 SETD5 ISLR MYO9B DEPDC7 CCNB1 PPP2R5A EFL1 ZNF585B DDX25 RETREG3 PPP4R1L RSPH10B NXT2 UBE2W EIF1 RBPJ SPP1 LEPROT CEP170 AK1 TRAPPC14 STK4
NUDT4 GPX8 BTNL9 MAPK13 E4F1 CFLAR QPCT RNF4 SMG1 RANBP3L ELP1 SERPINF1 USP43 KLF6 USF3 SLC9A7 MYO7B GRB7 PLOD3 MEA1 PTGIS SBNO1 GATB LPCAT1 HEY1
RNASEK-C17orf49 C1orf21 SYNE3 JPH1 TRIM61 MMD FUBP1 CYP46A1 Q5JPA2 ZMAT2 DDI2 RALGDS PRORP DCUN1D5 ITIH2 SERTAD2 HLA-C DNMT1 KDM5A DDX19B VPS26C CAPZB GSTM3 XRRA1 ETNK2
FSCB NCAPG2 NMD3 REEP5 TARS3 UBFD1 LIPI DOCK9 ECI1 NKAP CFI RRP1 SIGLEC9 NAA35 CCDC88C CERS4 KLHL3 LRSAM1 MICALL1 DUSP16 TMPO CNRIP1 SH2D4A BCAS4 CLIP1
ALG1 RB1 POMGNT2 COPB1 MIDEAS AKR1E2 C8orf33 ARHGAP11A TRPC4 MOCS2 GPRC5B CCDC28B GABARAPL2 CDH9 ZNF561 JUN HSPA1A MAP2K5 NPPA BIRC2 OAS1 MRPL17 PGPEP1 ZNF354B ANAPC13
RUNX1T1 TRAPPC13 SOCS6 SENP3 SET ZNF514 NARS2 HSPB3 GH2 SACK1B ZKSCAN7 AHDC1 CTR9 ATAD2B CKS2 MMS19 GRIN2B DPEP1 LDAF1 CCDC40 AFAP1L2 RABGGTB ANO6 MCTP1 CPAP
RFT1 INSYN2B DHAS1 HINT3 ZNF85 FAM181B XK RGS6 ATN1 OR5T3 ALDOC CTNNA1 VPS37A HNRNPUL1 MTHFD1 PIP4P2 WDR6 NUCB1 BAG4 SOX11 SERF1A ZFAND2B SLC26A9 APBA2 C1orf141
FYCO1 HMGN5 DCTN5 SLC44A1 CHEK1 SNX24 ZFAND5 NEO1 NDUFA8 HLA-DMA PCTP DGCR6 LPGAT1 ADAT2 GLIPR2 PITPNM2 ARRDC3 RTL8C TRPC1 TM7SF3 SIPA1 AK5 ITGAM LCMT2 TOPORS
ARSB RPS15 ZNF587 HTRA1 PFDN2 ZSWIM3 UBXN10 ZBED8 UQCR11 SH2B3 SELENOH MNAT1 RIC1 C1GALT1C1 NDST1 GUCY1A1 EIF2S3 ANAPC1 TRMT112 FOXP1 CRK CHST7 FRMD3 ARFIP1 GUK1
ZBTB41 SVIL SWT1 UBAC1 PRLR PWWP2A EIF4EBP1 SH3BP4 CEP44 GCAT MPHOSPH6 CBLN1 EMP3 NDUFAF6 PIM1 CDIN1 PCSK1 NOTCH1 NRAS TBC1D5 TSLIG3A TMEM127 OLFM2 GFOD1 EVI2B
PLXNA1 VASP APTX TSPOAP1 CERS2 LTBP2 PRPSAP1 BRCC3 TMEM183A TAC3 EPG5 ABHD3 EIF4EBP2 HCRT MBTPS1 KRT10 SNED1 FZD5 USP12 FIBIN MPP1 ARPP19 HDDC3 KCNC2 GPR155
SPIRE1 METTL3 FZD1 COL9A1 COL24A1 MAPK11 KNDC1 INPP5K COL3A1 IGSF21 AKR1C3 RTKN TYMP KARS1 PDHA2 C22orf39 RHOA TMEM44 TSN MORN4 TBC1D32 LGALS3BP SPATA9 MAP7D1 MED7
SCAF11 TECR NT5C2 SAP30 METTL15 NSMCE2 CEP126 ADGRV1 ARL5A PPP1R7 PPP1R14B MTFR1 PIGO ENOSF1 PLA2G15 CARS1 CREBZF OCSTAMP CTNNA2 WARS2 HMGCS1 ARFGEF1 UBE2H GIT1 BLTP1
TIMELESS MCM4 ITCH ZNF813 LY6H ZNF268 GABPB2 PIM3 NEUROD6 ECM2 SART1 KLF10 LETM1 CIAO1 SAP130 CELF2 SART3 MED6 KLC1 STAT1 TOMM5 KAT8 MBD5 GORASP1 MAP3K4
ZNF2 NANP MT2A LASP1 FBXW5 TIA1 TXLNB LYSMD1 NUDT16 IQCC SPATA6 TRAPPC5 SAMD5 SMC5 ZNF282 KBTBD3 AATF ANKRD24 TSC1 GADD45B KLF16 RBM11 CHIC2 EIF1AY PCDHB5
SERPING1 KCNMA1 HLA-DMB GOLGA3 ADAMTS19 SUCLG1 HDHD2 FASTKD3 MARF1 RASAL1 CDK11A PPP4R4 MBTPS2 XPO1 VKORC1L1 DDHD2 WWP2 PSMD7 NEK7 ARFRP1 PRPS1L1 EPCAM CRHBP N4BP2 ZMAT3
ADAMTS18 SCAPER RAB4BP SLC26A8 GRTP1 DGKG UQCC2 F11R USP10 TP53 IRAG1 RAB11FIP2 DNAJC16 PCYOX1 DDR2 PLCD1 SNRNP70 ABHD18 SGSH PGCKA1 C1QC ENC1 JAKMIP1 ZIC2 ARSJ
MIS18A MPZL1 SETD4 NKIRAS2 U2AF1 SMAD2 CHAMP1 RAF1 JOSD1 CPSF7 ZFYVE9 ZNF251 SOX1 BEND7 ZBTB35 SEC14L5 ZMIZ1 LYPLA2 GPR137B NSMCE3 ANKRD28 YDJC AGAP1 AGFG2 ZNF300
SLFN12 GON4L FERMT2 FAAH KHK ID3 SARS1 ARHGEF26 AFAP1L1 COMMD3 TMEM132D ZNF567 CPT2 KIF1C SCAMP5 CLMN SDCBP2 PGBD1 SLC17A7 TRMT61A HMGCL CERCAM SPI1 KIF22 CBLN4
COG6 TPM1 MRTFA MSRB1 PIP4K2A CMTR2 SKP1 CYB5B MRTO4 LHFPL2 MYADM TMIE HIP1R HCK ARFGEF3 CEP63 MTDH KRABD2 VPS26B DCXR ITPRID2 PRMT9 WAPL GREM1 GUCA1A
MAP3K5 TSTD1 MTG1 CMBL ZRANB3 GHR KLHDC2 RSF1 TNIK ATP5PB TTC7B FGD5 PLEKHG1 EIF2B5 CLCC1 LRAT SLC39A9 STMN3 MTERF2 C1QTNF4 FEZF1 STRAP SLC25A18 CHRM3 CRLF3
RPL19 PALMD KDM4C ALDOA PPP1R15B TBC1D12 CTSD ZNF738 CXCL5 RBBP8 IPO13 CTNNBL1 SFRP4 UPRT FBXW2 CA12 RIGI SLC9A9 APOBR DNAI7 C4orf50 RCC1L NOL9 ASIC4 MDM4
SF3A2 MOCS1 XTBD1 TMCC3 ZDHHC14 TMEM65 MSRB3 NFKB1 KCNA4 PSMC3IP MTERF4 AIFM1 NUTM2F STX6 ASPHD2 SETBP1 RNF181 PSRC1 BICRA SNAP91 CEACAM21 PADI1 MYH9 COL11A1 BRSK2
N4BP3 C19orf18 HTT TMEM69 PANX1 NAP1L3 ALG13 BDP1 GLUD2 CD68 PPIL3 KCNJ3 CPSF4 C18orf32 DDX54 COIL ARL2 FAM184B ATP13A2 VRK3 COPS5 RAE1 HSPA1B ZNF641 FSIP1
GHDC FAM151B RACK1 HEXA SH3PXD2A KDELR1 USP5 SSR2 GLP1R RFWD3 MATR3 SPTBN2 NUP188 FRMD4B CNOT1 CEP350 MOBP PTS RNF217 PIGP ECE2 ARIH1 DNAJC2 POMT2 KIRREL3
EPHA2 RAPGEFL1 SPARCL1 TLE2 ZNF451 FTSJ1 TOLLIP GCC2 NOL4 TRIM65 THUMPD1 YIPF4 ADNP ADSS2 DNAJC9 DCTN6 FRMD4A POLK ACTN1 ZDHHC17 CCDC121 NPLOC4 TNS1 ROMO1 GGACT
BPNT1 ARID5A ART3 NOC3L B4GALT1 SIKE1 STARD8 GFRA1 GPR26 SNHG32 STK40 C7orf25 GTF2H5 ATP5MF EBNA1BP2 STAM2 FCHSD1 OCIAD2 RETSAT SNX13 CHP1 S100A6 CCDC71 MOSPD1 SBK1
ACAA2 CSE1L HSPB8 SEPTIN4 HACE1 HID1 DOK5 CTTNBP2NL ZNF576 ALDH1L1 ZC3HC1 TRAPPC6B ASXL3 APOL2 CCDC39 CCNH H1-4 ST14 OTOF KCNS3 MDN1 NDUFC1 BAZ1B UBR5 ANTKMT
REG4 MPDU1 SLITRK3 VAMP1 SYF2 NIT2 DNPH1 FARSA MAST3 SGPP2 AEBP2 HDHD5 CENPBD1P EPB41L2 MDGA1 CAST SERINC5 GPALPP1 SPG11 TNS3 TMCO4 PHKA1 ZCCHC17 APOL3 INTS10
VAMP2 GUF1 ACKR2 CNTN4 POLR2J3 PPFIBP2 GOLM2 ZNF184 AKIP1 TCERG1 FOXO1 CACNA1C MCFD2 ADGRL4 BLOC1S3 CHRNA3 PLS1 TBC1D2B SLC10A4 LRRFIP1 CPSF3 ZIC1 OLFML2A DRC11 ST3GAL5
CLSPN SDAD1 CDK20 SDC2 NPTN HDAC9 STEAP4 METTL5 LMAN2L NPHS2 RYR1 EXTL3 IL13RA2 CCT6B CTPS2 SBDS AGXT2 KANSL2 UBE4A CDKN2C UBE2D2 PRDM4 TPGS2 MARVELD3 CDS1
NRIP3 ECHDC3 CBX7 ORC5 RNF216 AMER1 NME7 COX7A2L IRF6 PCDH11X MAST4 INTS15 FBXW11 C11orf87 TRHDE HEXIM1 ANKDD1A FOS ID1 KLF14 FOXK1 PACSIN1 NACAD SLC37A1 ADAM20
RAD54L RND2 DECR2 FANCL ROBO2 ZNF195 STAU1 LCN2 RBM12 CCDC124 DNPEP GPC1 SH3TC2 CXADR AKNA CALCRL RPL21 SRD5A1 RHOT1 GNAL MESD FBL ENTPD5 HDAC6 PTPA
PDCD1LG2 ZNF397 PCDH1 BTG3 RETREG2 STK17B DUS4L TNFRSF10C TUBGCP6 NR2E1 SMURF1 TSLIG1 UBE2J2 RCN1 FUT7 EIF4G2 SPATA2 POLR3K LGI3 RWDD1 ZC3H18 LNP1 TM7SF2 ZNF675 COX11
DOCK1 LUZP1 DAG1 SPAG17 STAMBPL1 XPO4 PAICS MTCL3 IGSF10 CDK2 PCSK1N GRINA MIMS2 TCEAL9 PANX2 KCNJ10 TAF13 C1QBP ZBTB7C PLCB1 C2CD4C PPP1R3E ZNF570 ACKR1 LPXN
PHOSPHO2 FAABTP ANP32A NCOA6 ANAPC15 FKBP1A CDON UTP20 METTL22 RBM39 MTA2 PRKAR1A DBF4B MRPL4 NR3C2 LRRC17 INSIG1 HEATR5B AMZ2 LPAR1 FZD3 ZNF32 MAD2L2 ASB7 NOP10
SNX25 HACL1 M6PR ACO1 PFAS C9orf40 CASKIN1 IKZF2 SPTSSA PHF21A ANGPTL4 CLEC14A BTBD2 BCAT2 HS3ST2 TCEAL4 BCDIN3D ARPC3 ZNF396 EIF2AK2 SOX5 NUDT12 PXYLP1 RAB7A FCGR2B
DHRS9 ZFP37 PRPSAP2 GNRH1 SEC63 ADSS1 KLF13 SLC25A32 MCRS1 BRPF3 YPEL5 CHST11 SGIP1 KHNYN OCEL1 PAIP2B LSM6 CKB IL6 FOXJ2 SQOR SYT1 UNC13B CLCN5 THSD1
SPRY1 ALG8 ZFYVE26 ZMYM1 ZNF83 RBM5 YIPF3 DNALI1 HSPBAP1 ARFGEF2 NARF EBPL RIPOR1 ELAVL1 NECTIN1 RAP2B COG7 MAD1L1 RPA4 SFT2D3 FAHD2B STUM TXNDC16 TGFBR3 BCR
VAV2 SUSD6 NRP1 ENTPD4 SLC15A2 NMU TLCD1 DNAJC4 PRAM1 SPG7 PA2G4 H4C16 CCDC93 CD2 ARMC7 PLK4 SLC61A1 ZNF700 CDRT4 EXOC6B CS LHFPL1 IGSF11 LPCAT4 ELAC1
TNFAIP3 NAAA TCERG1L DHRS4 CCNG1 TM4SF4 CCDC59 RBIS DDX6 TMEM187 COL5A3 BCKDHB CRELD1 ZNF420 PSMA4 IL18BP APOL1 PLA2G4A TMX3 BAG3 RIMS4 TOP1 PI16 CPLX3 DDRGK1
DNAJC19 CEP89 CLDN20 BTK TLE4 DYNC2I1 MDC1 MED16 UST SESTD1 PEX13 ANTXR1 STX1B UQCC6 AFDN APLF HERC5 ACIN1 GLMN RAB6B RFLNB IFT46 CUEDC2 ANKRD49 IFIT5
CHST10 TES RFNG ARF4 LMOD1 NR2C2AP RCAN1 SNX8 CORO2B ELOVL6 HSD3B1 DAPK2 KDM3B PLEKHA1 MARCHF7 LARP4B DIS3L2 SMYD2 MTOR ANAPC11 RPL36AL GRM1 ZNF488 FYN CXCL8
UACA CLN8 RAET1G PCBD1 DDX53 MYO1C CMTM7 ZNF768 ZNHIT1 SOS1 CAPN3 RNF13 LRRC20 ASXL1 MRPS22 ANKRD55 POTEF RAB15 CACNA1G NOS1 EXT2 PKN1 C14orf39 PDE6D WDR33
FAM8A1 HBEGF SREK1IP1 FHL3 TSEN15 EIF4E1B NSMCE1 ZZZ3 DLC1 NRK SUPT3H PBX3 FBXO16 USP35 CDC7 ARX TRIM3 FSD1 PLTP QTMAN SLC16A12 CCDC14 PLCL1 CPSF6 ARHGEF10
PREPL PARVA NR1H2 TRIB1 VPS18 TMEM200A MAPK1 LANCL3 GTF2F1 ZNF671 MTREX PMS1 PATZ1 PTGES3L-AARSD1 ZNF572 ISG20 MLLT3 SNTG1 DYNLT2 SLC35E2B SLC75A1 PLEKHG6 INCENP TRDN KCNH2
TMEM131L NPHP4 TM9SF1 MSRB2 MEX3C PABIR1 ZFHX4 COPA RP9 NADSYN1 PRIM1 CEP162 ZNF217 LMBR1 SERPINB12 PRDM6 ZBTB18 PSMA7 CCDC181 ZNF3 TEX9 CDADC1 PER1 NEDD9 ADAM32
CDC123 SLC9B2 MARCKS CKMT1B SARNP CCDC159 PGM5 ELF1 THOC2 TRIM22 ZNF644 NQO2 RGMB GBA2 CALML4 CHCT1 KCND3 EMC4 FADD STOML2 BORCS5 DCAKD FSTL1 GRIN1 CDK19
GSKIP SYTL4 RFTN1 CCDC137 ZNF845 FYB1 STAT5A ALDH6A1 RGS3 CXCL2 COA3 NMI EHD3 PEBP1 MAP4K2 ZNF585A INTS1 NFAM1 RAD51C GABRB2 FOLR2 DNAH6 DNAJB5 LRRC49 SRPX2
ZNF516 TCF7 CAMK2D EEF1B2 DTNB ZNF383 HOMER1 SMG7 SPIN1 DCAF8 ABHD4 RPL9 SLC27A2 ZNRF1 SCN8A PTPRF S100A1 CYP2R1 SRPRB IRAK4 SS18 USF1 STN1 SEPTIN6 ELOF1
MGAT4B KLC4 DST RABL2A CPNE5 ATM PLD5 ZKSCAN2 RALGAPB VCF1 MCM3 IL33 SLC15A4 CLIC2 ANKH MAP3K7 ATP23 SIPA1L2 SMC6 ZFAT LEPROTL1 PIGR DENND6B ABHD17B HSPBP1
NXPH4 HDIP1 RNASEH2B MPP7 TIFA CISD2 COG8 SLC39A4 P2RY1 WWP1 MYH14 CYB561D1 ANKEF1 RBP7 SURF4 CIRBP EPB41L4A CCDC169 CIPC UBIAD1 ARHGEF12 TAF3 RPL23 KMT5C ZNF880
ARRDC1-AS1 NCOR1 MINDY3 ZBED8L UMPS APOE ANKRA2 KCNA3 YIF1A VWC2 LTBP1 LIX1L PDCD5 SLC16A10 TOP1MT PGLS TWF1 BCAR3 MFF KIRREL1 BGLAP PDLIM1 ELAVL4 PEX19 N4BP1
CEP128 ZNF174 TBC1D20 MPV17L2 ENGASE SHISA6 OCA2 NOX4 XRN2 THAP11 CDK9 MZT1 BBS2 NAA50 VIPAS39 CPQ ACVR1C MGP FIGN ELOA FAM180B LENG8 RPS3A COL6A1 LLPH
ARHGAP28 EIF1AX ADPRH MGLL ATF6B PCBP2 WDTC1 PHKA2 RASA2 HSPA4L ABCA9 PMCH POFUT1 OTULINL LIMD1 RASGRP3 CSPP1 USP13 CALM1 CIMAP3 ABHD14B RGS16 NRF1 RSL1D1 AOPEP
ARL1 CELF3 HPSE2 GNB4 ZNF433 TMEM268 MORC2 SCO2 SDF2L1 KCNV1 INPP4A PKHD1L1 CAMKV PCIF1 NUP54 EGR4 DIABLO MAGED1 RPS19BP1 PLAU AP5M1 SLC25A40 LYRM4 DNASE1 FAXDC2
YBX3 KCNH3 CYP4X1 NAA20 RPS23 ACAD9 SNTB2 DNAJC25 NIPSNAP3B LAMP2 CCT4 ATP6V0E1 ACOX3 AP4E1 UROS BPGM SKI SAMD10 PUM3 AAMDC TLR6 ELOB MAML1 FRG1BP FAM47E
TRMO NEUROD1 CSF1 BCL2 GJA5 FDPS KIFAP3 TMEM242 PABPN1 AK3 NSUN2 SHROOM4 MKS1 ADGRB2 CEP43 SLC8A3 CLTCL1 LYZ SLC25A37 CCDC8 MAFK PHF19 IGFBPL1 PPP3CC PCDH8
MORF4L1 ZNF611 EAF1 TENT4B HTR3B KCNJ5-AS1 STAG3 PTGFRN NCF4 TPK1 OXSR1 F8A1 TRMT9B A2ML1 RASD1 PCGF2 CCDC69 NAB2 DPP7 SRRM4 ZNF22 HIPK3 ANKRD13A ZNF142 ATG16L2
NXN ZNF426 CHPF CRELD2 TOP3A NUMB LRRC39 VPS8 AARS1 ELOVL7 SST RTN4RL1 EHMT1 FAM174C GJC1 COPB2 CNMD SUB1 CCDC9 KCTD15 COL15A1 MACROH2A2 SLF2 SREBF1 C10orf88
RDH11 CDKL4 PPM1D CFAP20DC IQCH TP53I3 SEC11C INTS12 CNTLN CUL2 UVRAG COA7 GREM2 OTUD3 CUX1 TIAM1 NOL12 FBXO28 SCRN2 VCL CDCA5 FBXL13 PSME2 TREM1 WIPF2
NSUN4 CNOT2 VAPA MTHFR PAK2 MXRA8 PCDH19 MRPL43 ZNF586 TERF1 ARL15 MT4 RBMXL1 GLA PGGT1B SYNPR PCNX3 CD6 SRGAP3 EIF4G3 UTY MGAT5 JCAD ATP8B4 HSPA2
POLR2L SPATS2 MRRF PPP1R36 CSMD3 LCP1 SGSM3 PSMB8 PELI3 CNIH1 RNF182 CHRM2 SMURF2 DCN CITED1 MCRIP1 PON2 ZNF106 UNC119 RPLP0 TFDP2 HNRNPDL MAEA SNRNP35 KCNH6
WARS1 RB1CC1 NFYB XYLT1 DGKB EIF3CL PTOV1 STAT4 RASL11B TMPRSS11A SARAF RSPH3 COX10 PEX1 ANGPT2 ERAP1 C1orf35 KCTD14 AR KIF11 PHLDA1 CSRNP3 EMC7 CMTM4 PRKACB
AP2B1 CASP10 CABP1 TTLL1 NUMBL NCR3LG1 IKBKG CFAP54 MLF2 SUCLA2 EDEM2 GALNT6 BRD2 OBSL1 PAK4 GADD45A RASAL2 SMIM11 PHF3 BCAR1 RANBP3 FAM131B TMEM132C GEMIN6 VGLL4
RMND5B KDM5C AKAP8 PCDHB13 LINGO2 LRPAP1 TAGLN3 ALOX5 GINS4 NEMF PRDM1 GPR179 PTPRR LIPE FSTL5 SRRT TIMM8A TMEM39A MBD1 RASA3 CEP76 TEPSIN CYBB RABEP1 MRPL16
ANXA7 FURIN EDRF1 GPATCH1 G6PD FAM220A RPRM MANBAL NOL3 COPS4 ETFDH C14orf93 TRAPPC10 ACTR8 LRIG1 PSMA2 GALNT9 ALAD CDC42SE2 IDH2 RIOX2 TFAM HERC1 NLRP3 TMEM151A
RNF166 RANBP2 ZNF324 COQ4 SPHAR TTLL11 PLEKHH1 RBM42 NAA15 PEX11B IRF9 SLC6A8 NECAB2 DHX57 SDHB SOD2 ATOSA ZNF613 KLF4 ERCC5 BOK CDK16 TUT1 RP2 ZRANB1
FBXL12 TRRAP CAPN10 MKNK2 SLC46A1 CCNL1 COL11A2 GOSR2 PI4KA CD226 HTR6 TMEFF2 JMY CREB1 DNAJC30 MSTO1 FRK PLBD1 NKD1 TARS1 CDC42 PAPSS2 INSR RUNX1 LARP1B
STARD9 CAAP1 SH3BGRL C1orf216 ZFP14 MTRES1 KIDINS220 IFITM2 SYNCRIP LAMTOR3 MTMR2 SH3GLB2 GALNT10 ZNG1B CMTM8 ADI1 KLHDC10 ZBTB2 SATL1 IFIT2 MTBP ZNF333 TRIP4 RIC8A MARCHF6
ALDH5A1 KLF3 ZNF773 PGAP1 SRXN1 PUS7L PDGFD ZBTB10 SLCO1A2 BNIP3L RESF1 OSBPL10 ZNF546 TSPAN2 CDR1 C2orf42 PTBP1 MLLT1 RRAGD STARD13 R3HCC1L ZNF579 ZNF506 CALHM2 PTPN18
TSPAN15 UBE2A GALE SASH3 KCNS2 DNAJB1 NFKBIL1 PGAM2 E2F5 GLE1 MTUS2 RPL17-C18orf32 RNASEK RRM2B NFIA VWA3B FKBP5 SYNGAP1 BBS12 YWHAG PITPNC1 GAP43 MTF1 ARPC4 GPR62
NF1 ANO3 LYPD5 FHIP2B TOPBP1 DEK MRPS5 ABCB1 PCBD2 RASSF1 ANKRD13C PKDCC ZNF862 IGFBP5 TAF7 ANKRD40 MSH6 MT1E SEPTIN9 GPR3 MAP3K12 PIERCE1 E7EQL1 RIDA MAK
PSMD1 GPR107 FAM117B TRIO CNOT8 SVIP PPP1R3B CFAP221 RMC1 COL5A2 CYP51A1 TACC2 RBM33 RSPH10B2 FAHD2A TINAGL1 CAVIN4 TBC1D9 MXD1 CYP4F2 HNRNPK HYLS1 LHFPL6 BMAL2 DGUOK
ELOVL2 APEH TSC22D3 AKTIP NUP43 RPA2 CLCA4 GPATCH2 ASPH FAH FAM13C GPAT4 ELAPOR1 AP3S1 ARL4A MAN2A2 LRFN5 PDCD11 ARMC10 MTUS1 TET2 RAB18 CYP2A7 HENMT1 ETAA1
ACBD3 MTMR1 SPACA9 HMCES PLOD2 AUP1 MARCHF4 ATP6V0C RAB3GAP1 LINC03122 DCLK2 ASCL2 STK25 CHCHD2 LGI2 TMBIM6 NMRK1 CFDP1 ATP5MC2 EPN2 UBE2N ICA1L KIF13B NDUFAB1 AHSA1
ADCY9 TMEM169 RET ALDH18A1 POP4 ACHE ACAP2 WDR17 GNG4 EXT1 TTBK2 PRADC1 CNTN1 NIP7 PLPP5 POLRMT CLECL1 DNAJC28 DIP2B DUSP1 VARS2 TCF7L1 IMPA1 NME6 USP46
NAGK TCP10L ZNF608 GPR180 COXFA4 FRMPD4 DHX36 FERRY3 TXN CMTM3 PTPRS APOO PKNOX2 MRPL20 CD52 LMNA ZSWIM5 ABHD17C PPP1R3D MBP LSM4 EIF2S1 GSTA4 ZNF326 TUBGCP5
SPMIP5 AMD1 RIPK1 SKA3 SMUG1 RPL32 CAMSAP2 PELP1 FNBP1L TCF20 ZNF616 FBXO4 SNX22 AP3S2 UBE2QL1 WDR89 TSC22D4 ZNF518B DNAJC7 ARNT REC114 ALG3 LRCH4 TPP1 ADGRL1
HDAC5 TRIM7 TIGD6 RING1 KIN FRAS1 TBL1X GTPBP10 AAMP PEX2 SYT15 DAB1 L2HGDH TOMM34 ACVR2A PGM3 HLA-DQB1 SALL1 RPL27A EXTL1 RGS2 ACP1 ZNF709P UFL1 SPOUT1
INSIG2 EHD1 ILDR2 USP45 FUT8 AHNAK2 PER2 TRPC4AP NUDT9 CMTM5 RWDD2A POLA1 SLC30A10 GM2A TAF1A TGFB2 CLCN4 POU3F2 TLR10 SBNO2 FAM3A PSMD6 LAPTM5 TMEM14B SLC41A1
NET1 CLHC1 SNRPA1 EMC10 CHST1 BTBD1 PKD2 KDM1B COTL1 NANOS1 SIRAL1 GAD2 PIP4P1 CSPG5 ST3GAL1 PGAP4 CDKN3 CLPTM1L IARS1 OGT LONRF2 NREP SLC25A11 DYNLRB2 MOB1B
IL12RB2 ITGA2 RNF10 NXPE3 FCN1 PHF5A SLC25A51 DUSP14 FRS2 NPL SEH1L PTPRK TMED3 CALCOCO1 NDUFB3 TNFAIP6 NUP85 GPR17 ARID1B CACNB1 RRAGC LRP1B KIF2A NT5DC1 ZNF800
LILRB4 ZNF525 USF2 NES EFNA1 GPR143 CACNB4 GFER KXD1 MYBPC1 KCNMB2 RPL36A TRMT44 SLC35F2 COPRS MARCHF9 TLNRD1 RAB40B CYP2S1 ZNF28 GATAD1 CCDC81 SNU13 SGO2 KIF3C
ARMCX4 UBAP2 C8orf44 ATL1 DR1 ACOX2 SRSF4 FKRP RPL15 GPSM1 NT5E GPR88 RAB22A ECT2L ACTR10 CNTN5 GOLGA7 LAPTM4B CACYBP IFT27 OXSM CLPTM1 GALT USP53 ZNF335
SAMD15 BCL11A MAP1LC3B NCKAP1 PIK3R2 ZNF573 SLK ITGA1 NDUFS6 COPS7A FGF11 CLIP3 CATSPER2 GIN1 CXXC1 EXOSC1 TIMP3 RNF168 MADD GIMAP7 NLN IFT22 MYL9 PDP2 BCLAF1
CYP26A1 SDHAF2 VCPKMT TLK2 JTB GREB1 DHX30 CTXN2 SCO1 TBC1D23 CPSF2 TRPV6 LARS2 UBE2D3 PRDM2 FLT3 BTN3A1 ARMC6 ASGR1 EFHD1 PLAGL1 PCYT1A COL16A1 TDRD9 RND1
MRPL24 BRMS1L PLEKHO1 A6NFM0 NOCT FABP5 TUSC2 LRRC55 TUBA1C NOC4L CDH18 WFIKKN2 WDR1 PLPP3 PAPLN LAMP1 OAZ3 LIG3 NPC1 C1QTNF7 LYST BBLN SYP MAPT PSME4
PRRC2C PTDSS1 PHC1 ERCC6L2 TMEM126B PRXL2B LDLRAP1 VTA1 ZNF660 INO80C HES6 BID SHISA3 GABPB1 BFAR C1QL3 MCM5 WAS DBT CLASP2 ZNF618 ADD1 UBE2L3 SYNJ2BP RPN2
SVBP MT1M FMO5 S100B UBE2D4 UBE3C WDR91 FAM234A ARMCX2 ANXA2 NEK3 SLC16A9 ZBTB47 COG4 C10orf105 PSMD9 MIGA2 STK38L ANXA5 NPAS2 CCDC85B LZTR1 KCTD11 S100A11 GPR173
NFX1 SLC22A9 ADA2 CRYAB IFFO2 MYBL1 GGNBP2 NCKAP5 ACBD7 DGKA VPS13B WDR37 AP1S3 H4C3 GAREM1 DNM1 FLYWCH2 MED12 PELI2 PARG FUOM ARIH2 LMF1 ATP6V1B2 PRSS48
CHCHD6 POGLUT3 ZNF320 PJVK DNAAF1 PTPN5 CUTC AAK1 PIK3R3 DHPS IRF2BP1 PRDM5 PRR13 KLHL28 GDPGP1 RINT1 HEBP2 VMA21 FMN2 ATP13A3 GJA1 IL32 CCNI PWWP3B CCDC90B
CLSTN2 HAGH HORMAD1 ARCN1 CUL5 GRM8 CYB5R1 ST6GALNAC6 SNX27 GALNT14 RECQL GALNT5 SLC38A12 PARM1 KAT14 PLCB3 FBXL16 ARFGAP1 AP2A1 PLAC8 MAN1A1 ATP5F1D HAPLN4 PTPN9 EXPH5
GRAMD1A PRR18 ARHGEF9 LRRIQ1 PRMT5 RBBP5 SH3BGRL3 CKAP5 CLBA1 XPO6 RBM12B ACMSD KCTD18 TRPC5 C7 DHTKD1 GARS1 RNF26 SMARCD3 SLC22A8 MAPK8 PCNT POLDIP3 IMMT FAM3C
MACO1 HOXC13 ZNF565 TIGD2 REM1 DNM1L BAZ2B ACTR1A NAA10 SOX7 DDX1 KCNQ3 FRMD5 GPATCH2L CRACD SCYL2 LRRC47 MED8 UGDH FKBP2 SCAF8 ZNF121 MLLT6 VPS29 KIAA0753
ZFYVE21 PRKDC CDC27 TOMM70 TMEM245 POMGNT1 BCL2L13 SH3D19 KGD4 ZNF266 XPOT PPT1 ERP29 TTC32 IRAK3 ACAD10 ZNF277 MBOAT1 NACC1 ZNF667 PNPO FAM171A1 N4BP2L1 FAM216A MARCHF5
IKZF4 TLR2 ESS2 SKIL ST8SIA6 FLACC1 PRKAA1 PEPD DARS2 ZFHX3 DHCR7 C6orf136 ARMC2 ACAD11 EFR3A RIT1 PACS2 TVP23C PTPRA MCF2 ZBTB20 ELL2 HIBADH NAMPTP1 AQP6
TMTC4 SH3GLB1 STAP2 EFHD2 IDE NDUFA13 ABLIM2 ZCCHC4 CRBN PRRG3 TMEM106B CYGB CEMIP RRP8 ZNF689 ACOT2 MRPL2 ANKRD46 POLI LRIG2 ABCB10 EXOC8 GBF1 KANSL1 RAB5B
NCOA2 TGS1 WDR59 SLC19A2 UXS1 NDUFA5 TCEA1 RFC4 TACC1 VPS26A ARHGAP36 LRP3 ADCK1 DYNC2LI1 CAPN5 KLHDC1 SDHAF1 TRAF7 HPGD XBP1 MAPK10 RLIG1 CCDC186 CIZ1 ZBTB6
PIWIL2 SMC3 MRPS21 PLAAT1 MMRN1 RALGAPA1 AURKAIP1 RAD1 HELB SPINT1 ANKHD1 DNAI4 JMJD8 TMC6 C1orf162 CD151 ID2 CLU SEPTIN7 DDN CNOT6L TERT BTN2A1 PPP2R2C SYT17
DSTYK EP300 EIF4A1 GRK2 TSSK3 CNOT12 RFC5 KLHL9 PSMB1 ZNF280B KICS2 RSPH4A IRX1 ZBTB34 GPR37 LRRC4C MARK3 ARHGAP1 BOD1L1 ZNF347 TTC39C SLC4A4 EIF3M TNPO1 RAD50
PLVAP RASA1 CACNA1A VTI1A PHKB FYB2 YTHDF2 SLC6A15 CCDC126 DUSP3 SNRNP27 BLVRA KLRC4 TMLHE ARL3 RFC3 NTRK3 CZIB VPS33A ULK3 MTHFD2 ZNF8 ZNF875 ABCF3 MED30
TMEM47 DACT3 CLIC4 ATP1A3 NOP9 ANGPT1 PIH1D1 NIPSNAP2 CD109 KPNA1 RABIF MXRA5 PTGES3 POP7 PLA2R1 KATNB1 OLFM1 SLC35F3 RRBP1 NEU3 MTCH2 TFEC ATG3 KCTD5 ECD
CHGA ANKIB1 NSMF ESCO2 PIAS1 NUDT18 SPRED3 PODXL ADAM11 ATP5IF1 TAF1D COMMD7 TTI2 GRIN2C MCM3AP DNAJC13 GUCD1 AGRP MRPL49 FHL5 RTP5 BPNT2 GLRA2 SLC7A8 SFRP2
AZIN2 KDM6A ARF1 GSE1 ZNF79 AMY2B CHORDC1 DCTN3 RDM1 MCUR1 IL18 PDGFA KSR2 APBB1IP MIMS1 BCL2A1 NEK9 TARDBP SHANK3 ZNF423 PI4KB FAM50B NDUFV2 COL4A1 KCNJ2
ANKRD45 IGFBP2 NF2
